Hdac3 (histone deacetylase 3) (part 4 of 4)
Mus musculus, TFLink, small- and large-scale evidence

Targets, continued:
Sfxn1, Sfxn2, Sfxn5, Sgce, Sgf29, Sgip1, Sgk1, Sgk3, Sgms1, Sgms2, Sgo1, Sgo2, Sgpl1, Sgpp1, Sgsh, Sgsm1, Sgsm2, Sgta, Sgtb, Sh2b1, Sh2b2, Sh2b3, Sh2d3c, Sh2d5, Sh2d6,
Sh3bgr, Sh3bgrl, Sh3bgrl2, Sh3bgrl3, Sh3bp1, Sh3bp2, Sh3bp4, Sh3bp5, Sh3bp5l, Sh3d19, Sh3gl1, Sh3gl2, Sh3glb1, Sh3glb2, Sh3kbp1, Sh3rf1, Sh3rf3, Sh3tc1, Sh3yl1, Shank1, Shank2, Shank3, Sharpin, Shb, Shc1,
Shc2, Shc3, Shc4, Shcbp1, Shcbp1l, Shf, Shfl, Shh, Shisa2, Shisa4, Shisa5, Shisa6, Shisa7, Shisa9, Shkbp1, Shld1, Shld2, Shmt1, Shoc2, Shox2, Shpk, Shprh, Shq1, Shroom1, Shroom2,
Shroom3, Shroom4, Siae, Siah1a, Siah2, Siah3, Sidt1, Sidt2, Sigirr, Siglec1, Siglec5, Siglece, Sigmar1, Sik1, Sik2, Sik3, Sike1, Sil1, Simc1, Sin3a, Sin3b, Sinhcaf, Sipa1l1, Sipa1l2, Sipa1l3,
Sir2l1, Siral2, Sirpa, Sirt1, Sirt2, Sirt3, Sirt4, Sirt6, Sirt7, Siva1, Six1, Six4, Six5, Ska1, Ska2, Ska3, Skap2, Ski, Skic2, Skic8, Skida1, Skil, Skp1, Skp2, Sla,
Slain1, Slain2, Slamf6, Slamf7, Slamf8, Slamf9, Slbp, Slc10a1, Slc10a3, Slc10a6, Slc10a7, Slc11a1, Slc11a2, Slc12a2, Slc12a4, Slc12a5, Slc12a6, Slc12a7, Slc12a8, Slc12a9, Slc13a2, Slc13a3, Slc14a1, Slc14a2, Slc15a2,
Slc15a3, Slc15a4, Slc16a1, Slc16a10, Slc16a11, Slc16a13, Slc16a14, Slc16a2, Slc16a3, Slc16a6, Slc16a9, Slc17a5, Slc17a6, Slc18a1, Slc18b1, Slc19a2, Slc19a3, Slc1a2, Slc1a3, Slc1a4, Slc1a5, Slc20a1, Slc22a14, Slc22a15, Slc22a17,
Slc22a21, Slc22a23, Slc22a4, Slc22a5, Slc23a2, Slc23a4, Slc24a2, Slc24a3, Slc24a4, Slc25a1, Slc25a10, Slc25a11, Slc25a12, Slc25a13, Slc25a14, Slc25a15, Slc25a16, Slc25a17, Slc25a18, Slc25a19, Slc25a20, Slc25a22, Slc25a23, Slc25a24, Slc25a25,
Slc25a26, Slc25a28, Slc25a29, Slc25a3, Slc25a32, Slc25a34, Slc25a35, Slc25a36, Slc25a38, Slc25a39, Slc25a4, Slc25a40, Slc25a42, Slc25a44, Slc25a45, Slc25a46, Slc25a5, Slc25a51, Slc25a53, Slc26a1, Slc26a11, Slc26a2, Slc26a4, Slc26a6, Slc26a9,
Slc27a1, Slc27a2, Slc27a3, Slc27a4, Slc28a2, Slc28a3, Slc29a1, Slc29a2, Slc29a4, Slc2a1, Slc2a13, Slc2a3, Slc2a4, Slc2a5, Slc2a6, Slc2a8, Slc2a9, Slc30a1, Slc30a10, Slc30a2, Slc30a3, Slc30a4, Slc30a5, Slc30a7, Slc30a8,
Slc30a9, Slc31a1, Slc31a2, Slc32a1, Slc33a1, Slc33a2, Slc35a1, Slc35a2, Slc35a3, Slc35a4, Slc35a5, Slc35b1, Slc35b2, Slc35b3, Slc35c1, Slc35d1, Slc35e1, Slc35e2, Slc35e3, Slc35e4, Slc35f1, Slc35f2, Slc35f3, Slc35f4, Slc35f5,
Slc35f6, Slc35g1, Slc35g2, Slc35h1, Slc36a1, Slc36a2, Slc36a4, Slc37a1, Slc37a2, Slc37a3, Slc37a4, Slc38a1, Slc38a10, Slc38a12, Slc38a2, Slc38a3, Slc38a6, Slc38a7, Slc38a9, Slc39a1, Slc39a10, Slc39a11, Slc39a13, Slc39a14, Slc39a3,
Slc39a4, Slc39a6, Slc39a7, Slc39a8, Slc39a9, Slc3a2, Slc41a1, Slc41a2, Slc41a3, Slc43a1, Slc43a2, Slc44a1, Slc44a2, Slc44a5, Slc45a3, Slc45a4, Slc46a1, Slc46a3, Slc47a2, Slc48a1, Slc49a4, Slc4a1, Slc4a1ap, Slc4a2, Slc4a4,
Slc4a7, Slc4a8, Slc50a1, Slc51b, Slc52a2, Slc52a3, Slc5a11, Slc5a3, Slc5a6, Slc60a2a, Slc60a2b, Slc60a2c, Slc61a1, Slc66a1, Slc66a2, Slc66a3, Slc67a2, Slc68a1, Slc68a2, Slc6a12, Slc6a15, Slc6a16, Slc6a17, Slc6a19, Slc6a20a,
Slc6a4, Slc6a6, Slc6a8, Slc6a9, Slc71a2, Slc72a1, Slc75a1, Slc7a1, Slc7a11, Slc7a14, Slc7a2, Slc7a3, Slc7a4, Slc7a5, Slc7a6, Slc7a6os, Slc7a7, Slc7a8, Slc7a9, Slc8a2, Slc8a3, Slc8b1, Slc9a1, Slc9a2, Slc9a4,
Slc9a6, Slc9a8, Slc9a9, Slc9d1, Slco2a1, Slco2b1, Slco3a1, Slco4a1, Slco5a1, Slf1, Slf2, Slfn2, Slfn5, Slfn8, Slfn9, Slirp, Slit1, Slit2, Slit3, Slitrk1, Slitrk3, Slitrk5, Slitrk6, Slk, Slmap,
Sltm, Slx1b, Slx4, Slx4ip, Slx9, Smad1, Smad2, Smad3, Smad4, Smad5, Smad6, Smad7, Smad9, Smagp, Smap1, Smap2, Smarca4, Smarca5, Smarcad1, Smarcal1, Smarcb1, Smarcc1, Smarcc2, Smarcd1, Smarcd2,
Smarcd3, Smarce1, Smc1a, Smc1b, Smc2, Smc3, Smc4, Smc5, Smc6, Smchd1, Smco1, Smcr8, Smdt1, Smg1, Smg5, Smg6, Smg7, Smg8, Smg9, Smim1, Smim10l1, Smim11, Smim12, Smim13, Smim14,
Smim18, Smim19, Smim20, Smim26, Smim29, Smim3, Smim30, Smim33, Smim35, Smim41, Smim45, Smim7, Smim8, Smn1, Smndc1, Smo, Smox, Smpd1, Smpd2, Smpd3, Smpd4, Smpd5, Smpdl3a, Smpdl3b, Sms,
Smtn, Smu1, Smug1, Smurf1, Smurf2, Smyd2, Smyd4, Smyd5, Snai1, Snai2, Snai3, Snap23, Snap25, Snap29, Snap47, Snap91, Snapc1, Snapc2, Snapc3, Snapc4, Snapc5, Snapin, Snca, Sncaip, Sncb,
Snd1, Sned1, Snf8, Snhg11, Snhg16, Snip1, Snn, Snrk, Snrnp200, Snrnp25, Snrnp27, Snrnp35, Snrnp40, Snrnp48, Snrnp70, Snrpa, Snrpa1, Snrpb, Snrpb2, Snrpc, Snrpd1, Snrpd2, Snrpd3, Snrpe, Snrpg,
Snrpn, Snta1, Sntb2, Sntg1, Sntg2, Snu13, Snupn, Snurf, Snx1, Snx10, Snx11, Snx12, Snx14, Snx15, Snx17, Snx18, Snx19, Snx20, Snx21, Snx24, Snx25, Snx27, Snx29, Snx3, Snx30,
Snx32, Snx33, Snx4, Snx5, Snx6, Snx7, Snx8, Soat1, Soat2, Sobp, Socs1, Socs2, Socs3, Socs4, Socs5, Socs6, Socs7, Sod1, Sod2, Son, Sorbs1, Sorbs2, Sorbs3, Sorcs1, Sorcs2,
Sorcs3, Sord, Sorl1, Sos1, Sos2, Sowahb, Sowahc, Sox1, Sox12, Sox13, Sox15, Sox21, Sox30, Sox4, Sox5, Sox6, Sox8, Sox9, Sp1, Sp100, Sp3, Sp4, Sp5, Sp7, Sp9,
Spa17, Spaca6, Spaca9, Spag1, Spag16, Spag4, Spag5, Spag6, Spag7, Spag8, Spag9, Sparc, Sparcl1, Spart, Spast, Spata1, Spata13, Spata17, Spata18, Spata2, Spata20, Spata24, Spata25, Spata3, Spata31d1e,
Spata31e2, Spata33, Spata4, Spata45, Spata6, Spata6l, Spata7, Spats1, Spats2, Spats2l, Spc24, Spc25, Spcs1, Spcs2, Spcs3, Spdya, Spdye4b, Specc1, Spef1, Spef1l, Spef2, Speg, Spem1, Spg11, Spg21,
Spg7, Sphk1, Sphk2, Sphkap, Spi1, Spic, Spice1, Spin1, Spin4, Spindoc, Spink10, Spink2, Spink5, Spint1, Spire2, Spmap2l, Spmip7, Spmip8, Spns1, Spns2, Spns3, Spo11, Spon1, Spon2, Spop,
Spout1, Spp1, Sppl2a, Sppl2b, Sppl3, Spr, Spred1, Spred2, Spred3, Spring1, Sprr2b, Sprr2e, Sprtn, Spry1, Spry2, Spry4, Spryd3, Spryd4, Spryd7, Spsb1, Spsb2, Spsb3, Spsb4, Spta1, Sptan1,
Sptb, Sptbn1, Sptbn4, Sptlc1, Sptlc2, Sptssa, Spty2d1, Sqle, Sqor, Sqstm1, Sra1, Srarp, Srbd1, Src, Srcap, Srcin1, Srd5a1, Srd5a3, Srebf1, Srebf2, Srek1ip1, Srf, Srfbp1, Srgap2, Srgap3,
Srgn, Sri, Srl, Srm, Srms, Srp14, Srp19, Srp68, Srp72, Srp9, Srpk1, Srpk2, Srpk3, Srpra, Srprb, Srr, Srrd, Srrm1, Srrm2, Srrm3, Srrm4, Srrt, Srsf1, Srsf10, Srsf11,
Srsf2, Srsf3, Srsf4, Srsf5, Srsf6, Srsf7, Srsf9, Srxn1, Ss18, Ss18l1, Ss18l2, Ssb, Ssbp1, Ssbp2, Ssbp3, Ssbp4, Ssc4d, Ssc5d, Ssh1, Ssh2, Ssmem1, Ssna1, Sspn, Sspo, Ssr1,
Ssr2, Ssr3, Ssr4, Ssrp1, Ssu72, Ssx2ip, St13, St18, St3gal1, St3gal2, St3gal3, St3gal4, St3gal5, St3gal6, St6gal1, St6galnac3, St6galnac4, St6galnac5, St6galnac6, St7, St7l, St8sia1, St8sia3, St8sia4, Stab1,
Stab2, Stac2, Stag1, Stag2, Stag3, Stam, Stam2, Stambpl1, Stap1, Stard10, Stard13, Stard3, Stard3nl, Stard4, Stard5, Stard6, Stard7, Stard9, Stat3, Stat5a, Stat5b, Stat6, Stau1, Stau2, Stc1,
Stc2, Steap2, Steap3, Steap4, Stil, Stim1, Stim2, Stimate, Stip1, Stk10, Stk11, Stk11ip, Stk16, Stk24, Stk25, Stk3, Stk32b, Stk32c, Stk33, Stk35, Stk36, Stk38, Stk38l, Stk39, Stk4,
Stk40, Stkld1, Stmn1, Stmn2, Stmn4, Stmnd1, Stn1, Stom, Stoml1, Stoml2, Ston1, Ston2, Stox1, Stox2, Stpg1, Stpg2, Strada, Stradb, Strap, Strbp, Strip1, Strn3, Strn4, Stt3a, Stt3b,
Stub1, Stum, Stx11, Stx12, Stx16, Stx18, Stx1a, Stx2, Stx4a, Stx5a, Stx6, Stx7, Stx8, Stxbp1, Stxbp3, Stxbp4, Stxbp5, Stxbp5l, Stxbp6, Styk1, Styx, Styxl1, Sub1, Sucla2, Suclg1,
Suclg2, Sucnr1, Suco, Suds3, Sufu, Sugct, Sugp1, Sugp2, Sugt1, Sulf1, Sulf2, Sult1a1, Sult2b1, Sult6b1, Sult6b2, Sumf1, Sumf2, Sumo1, Sumo2, Sumo3, Sun1, Sun2, Suox, Supt16, Supt20,
Supt3, Supt4a, Supt5, Supt6, Supt7l, Supv3l1, Surf1, Surf2, Surf4, Surf6, Susd1, Susd3, Susd4, Susd6, Suv39h1, Suv39h2, Suz12, Sv2a, Svbp, Svil, Svip, Svop, Svopl, Swap70, Swi5,
Swsap1, Swt1, Syce2, Sycp2, Sycp2l, Syde1, Syde2, Syf2, Syk, Sympk, Syn1, Syn2, Syn3, Syncrip, Syndig1, Syndig1l, Syne2, Syne3, Syngap1, Syngr1, Syngr2, Syngr3, Syngr4, Synj1, Synj2,
Synj2bp, Synm, Synpo, Synpo2l, Synrg, Syp, Sypl1, Sypl2, Sys1, Syt10, Syt11, Syt14, Syt2, Syt4, Syt5, Syt7, Syt9, Syvn1, Szrd1, Szt2, T, Tab1, Tab2, Tab3, Tac1,
Tacc1, Tacc2, Tacc3, Taco1, Tacr1, Tada1, Tada2a, Tada2b, Tada3, Taf1, Taf10, Taf11, Taf12, Taf13, Taf15, Taf1a, Taf1b, Taf1c, Taf1d, Taf3, Taf4, Taf4b, Taf5, Taf5l, Taf6,
Taf6l, Taf7, Taf8, Taf9, Tafa1, Tafa2, Tafa3, Tafa5, Tagap, Tagln2, Tagln3, Tal1, Taldo1, Tamalin, Tamm41, Tanc1, Tanc2, Tango2, Tango6, Tank, Taok1, Taok2, Taok3, Tap1, Tap2,
Tapbp, Tapt1, Tarbp2, Tardbp, Tarm1, Tars1, Tars2, Tars3, Tas1r1, Tas2r124, Tasl2, Tasor, Tasor2, Tasp1, Tat, Tatdn1, Tatdn2, Tatdn3, Tax1bp1, Tax1bp3, Taz, Tbc1d1, Tbc1d10a, Tbc1d10b, Tbc1d10c,
Tbc1d12, Tbc1d13, Tbc1d14, Tbc1d15, Tbc1d16, Tbc1d17, Tbc1d19, Tbc1d2, Tbc1d20, Tbc1d22a, Tbc1d23, Tbc1d24, Tbc1d25, Tbc1d2b, Tbc1d31, Tbc1d32, Tbc1d4, Tbc1d5, Tbc1d7, Tbc1d8, Tbc1d8b, Tbc1d9, Tbc1d9b, Tbcb, Tbcc,
Tbccd1, Tbcd, Tbce, Tbcel, Tbck, Tbk1, Tbkbp1, Tbl1x, Tbl1xr1, Tbl2, Tbl3, Tbp, Tbpl1, Tbr1, Tbrg1, Tbrg4, Tbx15, Tbx3, Tbx5, Tbx6, Tbxas1, Tcaf1, Tcaim, Tcap, Tcea1,
Tcea2, Tcea3, Tceal1, Tceal3, Tceal6, Tceal8, Tceal9, Tceanc, Tceanc2, Tcerg1, Tcerg1l, Tcf12, Tcf15, Tcf19, Tcf20, Tcf25, Tcf3, Tcf4, Tcf7l2, Tchp, Tcim, Tcirg1, Tcn2, Tcof1, Tcp1,
Tcp11, Tcp11l1, Tcp11l2, Tcta, Tcte2, Tcte3, Tctn1, Tctn3, Tdg, Tdh, Tdo2, Tdp1, Tdp2, Tdpoz8, Tdrd3, Tdrd5, Tdrd6, Tdrkh, Tdrp, Tead2, Tec, Tecpr1, Tecpr2, Tecr, Tecrl,
Tedc1, Tedc2, Teddm2, Tef, Tefm, Tek, Tekt1, Telo2, Ten1, Tenm2, Tenm3, Tenm4, Tent2, Tent4a, Tent4b, Tent5a, Tent5c, Tep1, Tepsin, Terf1, Terf2, Terf2ip, Tesc, Tesk1, Tesk2,
Tesmin, Tet1, Tet2, Tet3, Tex10, Tex14, Tex19.1, Tex2, Tex21, Tex22, Tex26, Tex261, Tex264, Tex29, Tex30, Tex9, Tfam, Tfap2c, Tfap4, Tfb1m, Tfb2m, Tfcp2, Tfdp1, Tfdp2, Tfe3,
Tfeb, Tfec, Tfg, Tfip11, Tfpi, Tfpt, Tfrc, Tgds, Tgfb1, Tgfb1i1, Tgfb2, Tgfb3, Tgfbr1, Tgfbr3, Tgfbrap1, Tgif1, Tgif2, Tgm1, Tgm2, Tgm3, Tgoln1, Tgs1, Tgtp1, Tgtp2, Tha1,
Thada, Thap1, Thap11, Thap12, Thap2, Thap3, Thap4, Thap7, Thbd, Thbs1, Thbs2, Thbs3, Them4, Them6, Themis, Thg1l, Thnsl1, Thnsl2, Thoc1, Thoc2, Thoc3, Thoc6, Thoc7, Thop1, Thra,
Thrap3, Thrb, Thsd4, Thsd7a, Thsd7b, Thtpa, Thumpd1, Thumpd2, Thumpd3, Thy1, Tia1, Tial1, Tiam1, Ticam1, Ticam2, Tie1, Tifa, Tifab, Tigar, Tigd2, Tigd3, Tigd5, Timcc, Timeless, Timm10,
Timm10b, Timm13, Timm17a, Timm17b, Timm21, Timm22, Timm23, Timm29, Timm44, Timm50, Timm8a1, Timm8b, Timm9, Timmdc1, Timp2, Timp3, Timp4, Tinagl1, Tinf2, Tiparp, Tipin, Tiprl, Tirap, Tjap1, Tjp1,
Tjp2, Tk1, Tk2, Tkt, Tktl2, Tlcd1, Tlcd2, Tlcd3a, Tlcd3b, Tlcd5, Tle1, Tle3, Tle4, Tle5, Tle6, Tlk1, Tlk2, Tll2, Tln1, Tlnrd1, Tlr11, Tlr13, Tlr2, Tlr3, Tlr4,
Tlr5, Tlr6, Tlr8, Tm2d1, Tm2d2, Tm2d3, Tm4sf4, Tm4sf5, Tm7sf2, Tm7sf3, Tm9sf1, Tm9sf3, Tm9sf4, Tma16, Tma7, Tmbim1, Tmbim4, Tmbim6, Tmc3, Tmc6, Tmc7, Tmc8, Tmcc1, Tmcc2, Tmcc3,
Tmco1, Tmco4, Tmco6, Tmed1, Tmed10, Tmed2, Tmed3, Tmed5, Tmed6, Tmed7, Tmed8, Tmed9, Tmeff1, Tmeff2, Tmem100, Tmem101, Tmem106a, Tmem106b, Tmem106c, Tmem107, Tmem108, Tmem109, Tmem11, Tmem115, Tmem116,
Tmem117, Tmem119, Tmem120a, Tmem120b, Tmem121b, Tmem123, Tmem125, Tmem126a, Tmem126b, Tmem128, Tmem129, Tmem130, Tmem131, Tmem131l, Tmem132a, Tmem132b, Tmem132e, Tmem135, Tmem138, Tmem140, Tmem143, Tmem144, Tmem145, Tmem147, Tmem14a,
Tmem150a, Tmem150c, Tmem151b, Tmem154, Tmem156, Tmem158, Tmem160, Tmem161a, Tmem161b, Tmem163, Tmem164, Tmem165, Tmem167, Tmem167b, Tmem168, Tmem169, Tmem170, Tmem170b, Tmem171, Tmem175, Tmem176a, Tmem176b, Tmem177, Tmem178b, Tmem179,
Tmem179b, Tmem18, Tmem181a, Tmem182, Tmem183a, Tmem184b, Tmem184c, Tmem185a, Tmem185b, Tmem186, Tmem19, Tmem191, Tmem192, Tmem198, Tmem198b, Tmem200c, Tmem201, Tmem203, Tmem204, Tmem205, Tmem208, Tmem209, Tmem210, Tmem214, Tmem216,
Tmem217b, Tmem218, Tmem219, Tmem220, Tmem221, Tmem222, Tmem223, Tmem229a, Tmem229b, Tmem230, Tmem231, Tmem233, Tmem234, Tmem237, Tmem240, Tmem242, Tmem243, Tmem248, Tmem252, Tmem253, Tmem256, Tmem259, Tmem260, Tmem263, Tmem266,
Tmem267, Tmem268, Tmem269, Tmem270, Tmem271rt, Tmem273, Tmem33, Tmem37, Tmem38a, Tmem38b, Tmem39a, Tmem39b, Tmem40, Tmem41b, Tmem42, Tmem43, Tmem44, Tmem47, Tmem50a, Tmem50b, Tmem53, Tmem59, Tmem59l, Tmem60, Tmem62,
Tmem63a, Tmem63b, Tmem64, Tmem65, Tmem67, Tmem68, Tmem69, Tmem70, Tmem74b, Tmem79, Tmem80, Tmem81, Tmem82, Tmem86a, Tmem87a, Tmem87b, Tmem88, Tmem89, Tmem8b, Tmem9, Tmem91, Tmem94, Tmem95, Tmem97, Tmem9b,
Tmf1, Tmod1, Tmod2, Tmod3, Tmod4, Tmpo, Tmppe, Tmprss7, Tmsb10, Tmsb15a, Tmsb4x, Tmt1a, Tmtc2, Tmtc3, Tmtc4, Tmub1, Tmub2, Tmx1, Tmx2, Tmx3, Tmx4, Tnc, Tnf, Tnfaip1, Tnfaip2,
Tnfaip3, Tnfaip6, Tnfaip8, Tnfaip8l1, Tnfaip8l2, Tnfaip8l3, Tnfrsf11a, Tnfrsf12a, Tnfrsf13b, Tnfrsf13c, Tnfrsf14, Tnfrsf1a, Tnfrsf1b, Tnfrsf21, Tnfrsf26, Tnfrsf8, Tnfrsf9, Tnfsf10, Tnfsf12, Tnfsf13, Tnfsf13b, Tnfsf14, Tnfsf18, Tnfsf9, Tnfsfm13,
Tnik, Tnip1, Tnip3, Tnk2, Tnks, Tnks2, Tnmd, Tnn, Tnnc2, Tnni1, Tnni2, Tnnt1, Tnnt3, Tnpo1, Tnpo2, Tnpo3, Tnr, Tnrc18, Tnrc6a, Tnrc6b, Tnrc6c, Tns1, Tns3, Tns4, Tob1,
Tob2, Toe1, Togaram1, Tom1, Tom1l1, Tom1l2, Tomm20, Tomm22, Tomm34, Tomm40, Tomm40l, Tomm5, Tomm6, Tomm7, Tomm70a, Tomt, Top1, Top1mt, Top2b, Top3a, Top3b, Top6bl, Topbp1, Topors, Tor1aip1,
Tor1aip2, Tor1b, Tor2a, Tor3a, Tor4a, Tox, Tox2, Tox3, Tox4, Tp63, Tpbg, Tpcn1, Tpcn2, Tpd52, Tpd52l1, Tpd52l2, Tpgs1, Tpgs2, Tph1, Tph2, Tpi1, Tpk1, Tpm1, Tpm2, Tpm3,
Tpm4, Tpmt, Tpp1, Tpp2, Tppp, Tppp3, Tpr, Tpra1, Tprg1l, Tprkb, Tprn, Tpst1, Tpst2, Tpt1, Tpx2, Tra2a, Tra2b, Trabd, Trac, Tradd, Traf2, Traf3, Traf3ip2, Traf3ip3, Traf4,
Traf5, Traf6, Traf7, Trafd1, Traip, Traj27, Traj28, Traj29, Traj6, Trak1, Trak2, Tram1, Tram2, Trank1, Trap1, Trap1a, Trappc1, Trappc10, Trappc11, Trappc12, Trappc13, Trappc14, Trappc2, Trappc2b, Trappc2l,
Trappc3, Trappc3l, Trappc4, Trappc5, Trappc6a, Trappc8, Trappc9, Trbv1, Trbv31, Trdmt1, Trem2, Trem3, Treml4, Trex1, Trf, Trhde, Triap1, Trib1, Trib2, Trib3, Tril, Trim11, Trim12a, Trim12c, Trim13,
Trim14, Trim16, Trim17, Trim2, Trim23, Trim24, Trim25, Trim26, Trim27, Trim28, Trim3, Trim30a, Trim30b, Trim30d, Trim32, Trim34a, Trim34b, Trim35, Trim36, Trim37, Trim39, Trim41, Trim43b, Trim44, Trim45,
Trim46, Trim47, Trim54, Trim56, Trim59, Trim6, Trim62, Trim63, Trim65, Trim66, Trim67, Trim68, Trim7, Trim71, Trim72, Trim8, Trim80, Trim9, Trio, Triobp, Trip11, Trip12, Trip13, Trip4, Trir,
Trit1, Trmo, Trmt1, Trmt10a, Trmt10b, Trmt10c, Trmt11, Trmt112, Trmt13, Trmt1l, Trmt2a, Trmt44, Trmt5, Trmt6, Trmt61a, Trmt9b, Trmu, Trnau1ap, Trnp1, Trnt1, Tro, Troap, Trp53, Trp53bp1, Trp53bp2,
Trp53i11, Trp53i13, Trp53inp1, Trp53inp2, Trp53rka, Trp53rkb, Trp73, Trpc1, Trpc3, Trpc4, Trpc4ap, Trpm1, Trpm2, Trpm3, Trpm4, Trpm5, Trpm7, Trpm8, Trps1, Trpv2, Trpv4, Trrap, Trub1, Trub2, Tsacc,
Tsc1, Tsc22d1, Tsc22d2, Tsc22d3, Tsc22d4, Tsen15, Tsen2, Tsen34, Tsen54, Tsfm, Tsg101, Tsga10, Tshr, Tshz1, Tshz2, Tshz3, Tsks, Tsku, Tsn, Tsnax, Tsnaxip1, Tspan11, Tspan12, Tspan13, Tspan14,
Tspan15, Tspan2, Tspan3, Tspan32, Tspan33, Tspan4, Tspan5, Tspan8, Tspan9, Tspo, Tspoap1, Tspyl1, Tspyl2, Tspyl3, Tspyl4, Tsr1, Tsr2, Tsr3, Tssc4, Tssk3, Tssk6, Tst, Tstd2, Tstd3, Ttbk1,
Ttbk2, Ttc1, Ttc13, Ttc14, Ttc16, Ttc17, Ttc19, Ttc21a, Ttc21b, Ttc23, Ttc27, Ttc28, Ttc3, Ttc32, Ttc33, Ttc34, Ttc38, Ttc39a, Ttc39b, Ttc39c, Ttc39d, Ttc4, Ttc41, Ttc5, Ttc7,
Ttc8, Ttc9, Ttc9b, Ttc9c, Ttf1, Tti1, Tti2, Ttk, Ttl, Ttll11, Ttll12, Ttll13, Ttll3, Ttll4, Ttll5, Ttll7, Ttll8, Ttll9, Ttn, Ttpa, Ttpal, Ttr, Ttyh1, Ttyh3, Tub,
Tuba1a, Tuba1b, Tuba1c, Tuba4a, Tuba8, Tubb2a, Tubb2b, Tubb3, Tubb4b, Tubb5, Tubb6, Tubd1, Tube1, Tubg1, Tubg2, Tubgcp2, Tubgcp3, Tubgcp4, Tubgcp5, Tubgcp6, Tufm, Tuft1, Tulp1, Tulp2, Tulp3,
Tulp4, Tunar, Tusc1, Tusc2, Tut1, Tut4, Tut7, Tvp23a, Tvp23b, Twf1, Twf2, Twnk, Twsg1, Txlna, Txlnb, Txlng, Txn1, Txn2, Txndc11, Txndc12, Txndc15, Txndc16, Txndc17, Txndc5, Txndc9,
Txnip, Txnl1, Txnl4a, Txnl4b, Txnrd1, Txnrd2, Tyms, Tyro3, Tyrobp, Tysnd1, Tyw1, Tyw2, Tyw3, Tyw5, Tzmp1, U2af1, U2af1l4, U2af2, U2surp, Uap1, Uap1l1, Uba1, Uba2, Uba3, Uba5,
Uba52, Uba6, Uba7, Ubac1, Ubac2, Ubald1, Ubald2, Ubap1, Ubap2, Ubap2l, Ubash3a, Ubash3b, Ubb, Ubc, Ube2a, Ube2b, Ube2c, Ube2d1, Ube2d2a, Ube2d3, Ube2e1, Ube2e2, Ube2e3, Ube2f, Ube2g1,
Ube2g2, Ube2h, Ube2i, Ube2j1, Ube2j2, Ube2k, Ube2l3, Ube2l6, Ube2m, Ube2n, Ube2o, Ube2q1, Ube2q2, Ube2ql1, Ube2r2, Ube2s, Ube2t, Ube2v1, Ube2v2, Ube2w, Ube2z, Ube3b, Ube3c, Ube3d, Ube4a,
Ube4b, Ubfd1, Ubiad1, Ubl3, Ubl4a, Ubl5, Ublcp1, Ubn1, Ubn2, Ubox5, Ubp1, Ubqln1, Ubqln2, Ubqln4, Ubr1, Ubr2, Ubr3, Ubr4, Ubr5, Ubr7, Ubtd1, Ubtd2, Ubxn1, Ubxn10, Ubxn11,
Ubxn2a, Ubxn2b, Ubxn4, Ubxn6, Ubxn7, Ubxn8, Uchl1, Uchl3, Uchl5, Uck1, Uck2, Uckl1, Ucma, Ucp2, Ucp3, Uevld, Ufc1, Ufd1, Ufl1, Ufm1, Ufsp2, Ugcg, Ugdh, Uggt1, Uggt2,
Ugp2, Ugt1a6a, Ugt1a9, Ugt8a, Uhmk1, Uhrf1, Uhrf2, Uimc1, Ulbp1, Ulk2, Ulk3, Ulk4, Umad1, Umps, Unc119, Unc119b, Unc13a, Unc13b, Unc13d, Unc45a, Unc45b, Unc50, Unc5a, Unc5b, Unc5c,
Unc5d, Unc79, Unc80, Ung, Unk, Unkl, Uox, Upf1, Upf2, Upf3a, Upf3b, Upp1, Upp2, Uprt, Uqcc1, Uqcc2, Uqcc3, Uqcc4, Uqcc5, Uqcc6, Uqcr10, Uqcr11, Uqcrb, Uqcrc1, Uqcrc2,
Uqcrfs1, Uqcrh, Uqcrq, Urb1, Urb2, Urgcp, Uri1, Urm1, Urod, Uros, Usb1, Use1, Usf1, Usf2, Usf3, Ushbp1, Uso1, Usp1, Usp10, Usp12, Usp13, Usp14, Usp15, Usp16, Usp18,
Usp19, Usp2, Usp20, Usp21, Usp22, Usp24, Usp25, Usp27x, Usp28, Usp29, Usp3, Usp30, Usp31, Usp32, Usp33, Usp34, Usp35, Usp36, Usp37, Usp38, Usp39, Usp4, Usp40, Usp42, Usp43,
Usp45, Usp46, Usp47, Usp48, Usp49, Usp5, Usp53, Usp54, Usp6nl, Usp8, Usp9x, Uspl1, Ust, Utf1, Utp11, Utp14b, Utp15, Utp18, Utp20, Utp23, Utp25, Utp3, Utp4, Utp6, Uty,
Uvrag, Uvssa, Uxs1, Uxt, Vac14, Vamp1, Vamp2, Vamp3, Vamp4, Vamp8, Vangl1, Vangl2, Vapa, Vapb, Vars1, Vars2, Vash2, Vasp, Vat1, Vat1l, Vav1, Vav2, Vav3, Vax1, Vax2,
Vbp1, Vcam1, Vcan, Vcf1, Vcf2, Vcl, Vcpip1, Vcpkmt, Vdac1, Vdac2, Vdac3, Vegfa, Vegfb, Vegfc, Vegfd, Vezf1, Vgf, Vgll3, Vgll4, Vhl, Vim, Vip, Vipas39, Vipr1, Virma,
Vkorc1, Vkorc1l1, Vldlr, Vma12, Vma21, Vma22, Vmac, Vmn1r27, Vmn1r4, Vmp1, Vnn3, Vopp1, Vpreb1a, Vps11, Vps13a, Vps13b, Vps13c, Vps13d, Vps16, Vps18, Vps25, Vps26a, Vps26b, Vps26c, Vps28,
Vps29, Vps33a, Vps33b, Vps35, Vps35l, Vps36, Vps37a, Vps37b, Vps37c, Vps37d, Vps41, Vps45, Vps4a, Vps4b, Vps50, Vps51, Vps52, Vps53, Vps54, Vps72, Vps8, Vps9d1, Vrk1, Vrk3, Vrtn,
Vsig10, Vsig8, Vsir, Vsnl1, Vstm2a, Vstm2b, Vstm2l, Vstm5, Vsx2, Vta1, Vti1a, Vti1b, Vwa1, Vwa2, Vwa3a, Vwa3b, Vwa5a, Vwa8, Vwc2l, Vwf, Wac, Wapl, Wars1, Wars2, Was,
Wasf1, Wasf2, Washc1, Washc2, Washc3, Washc4, Washc5, Wasl, Wbp1, Wbp11, Wbp1l, Wbp2, Wbp4, Wdfy1, Wdfy2, Wdfy3, Wdfy4, Wdpcp, Wdr1, Wdr11, Wdr12, Wdr13, Wdr17, Wdr18, Wdr19,
Wdr24, Wdr25, Wdr26, Wdr3, Wdr31, Wdr33, Wdr35, Wdr36, Wdr37, Wdr38, Wdr4, Wdr41, Wdr43, Wdr45, Wdr45b, Wdr46, Wdr47, Wdr48, Wdr5, Wdr53, Wdr54, Wdr55, Wdr5b, Wdr6, Wdr62,
Wdr7, Wdr70, Wdr73, Wdr75, Wdr76, Wdr77, Wdr81, Wdr82, Wdr83, Wdr83os, Wdr86, Wdr89, Wdr90, Wdr91, Wdr95, Wdsub1, Wdtc1, Wee1, Wee2, Wfdc10, Wfdc17, Wfdc2, Wfdc3, Wfdc9, Wfikkn1,
Wfs1, Whamm, Whr1, Whrn, Wif1, Wipf1, Wipf2, Wipf3, Wipi1, Wipi2, Wiz, Wls, Wnk1, Wnk2, Wnt10a, Wnt4, Wnt5a, Wnt5b, Wnt6, Wnt7a, Wnt7b, Wnt8a, Wrap53, Wrap73, Wrn,
Wrnip1, Wsb1, Wsb2, Wscd1, Wscd2, Wtap, Wtip, Wwc1, Wwc2, Wwox, Wwp1, Wwp2, Wwtr1, Xaf1, Xbp1, Xdh, Xiap, Xirp1, Xk, Xkr4, Xkr5, Xkr6, Xkr7, Xlr3a, Xndc1,
Xntrpc, Xpa, Xpc, Xpnpep1, Xpnpep2, Xpnpep3, Xpo1, Xpo4, Xpo5, Xpo6, Xpo7, Xpot, Xpr1, Xrcc1, Xrcc2, Xrcc3, Xrcc4, Xrcc5, Xrcc6, Xrn1, Xrn2, Xrra1, Xtbd1, Xxylt1, Xylt1,
Xylt2, Yae1d1, Yaf2, Yap1, Yars1, Yars2, Ybey, Ybx1, Ybx2, Ybx3, Yeats2, Yeats4, Yes1, Yif1a, Yif1b, Yipf1, Yipf2, Yipf3, Yipf4, Yipf5, Yipf6, Yipf7, Yjefn3, Yju2, Yju2b,
Ykt6, Ylpm1, Yme1l1, Yod1, Ypel1, Ypel2, Ypel3, Ypel4, Ypel5, Yrdc, Ythdc1, Ythdf1, Ythdf2, Ythdf3, Ywhab, Ywhae, Ywhag, Ywhah, Ywhaq, Ywhaz, Yy1, Yy2, Zap70, Zbed3, Zbed4,
Zbed6, Zbp1, Zbtb1, Zbtb10, Zbtb11, Zbtb12, Zbtb14, Zbtb16, Zbtb17, Zbtb18, Zbtb2, Zbtb20, Zbtb21, Zbtb22, Zbtb24, Zbtb25, Zbtb26, Zbtb33, Zbtb34, Zbtb35, Zbtb37, Zbtb38, Zbtb39, Zbtb4, Zbtb40,
Zbtb41, Zbtb43, Zbtb44, Zbtb45, Zbtb47, Zbtb48, Zbtb5, Zbtb6, Zbtb7a, Zbtb7b, Zbtb7c, Zbtb8b, Zbtb8os, Zbtb9, Zc2hc1a, Zc2hc1c, Zc3h10, Zc3h11a, Zc3h12a, Zc3h12b, Zc3h12c, Zc3h13, Zc3h14, Zc3h15, Zc3h18,
Zc3h3, Zc3h4, Zc3h6, Zc3h7a, Zc3h8, Zc3hav1, Zc3hav1l, Zc3hc1, Zcchc10, Zcchc14, Zcchc17, Zcchc18, Zcchc2, Zcchc24, Zcchc3, Zcchc4, Zcchc7, Zcchc8, Zcchc9, Zcrb1, Zcwpw1, Zdbf2, Zdhhc12, Zdhhc13, Zdhhc14,
Zdhhc16, Zdhhc17, Zdhhc18, Zdhhc19, Zdhhc2, Zdhhc20, Zdhhc24, Zdhhc3, Zdhhc4, Zdhhc5, Zdhhc6, Zdhhc7, Zdhhc8, Zdhhc9, Zeb1, Zeb2, Zer1, Zfand2a, Zfand2b, Zfand3, Zfand4, Zfand5, Zfand6, Zfas1, Zfat,
Zfc3h1, Zfhx2, Zfhx4, Zfp1004, Zfp1006, Zfp1007, Zfp101, Zfp106, Zfp109, Zfp11, Zfp110, Zfp111, Zfp112, Zfp113, Zfp119a, Zfp119b, Zfp12, Zfp120, Zfp13, Zfp141, Zfp142, Zfp143, Zfp146, Zfp148, Zfp157,
Zfp160, Zfp169, Zfp182, Zfp184, Zfp185, Zfp202, Zfp207, Zfp212, Zfp213, Zfp217, Zfp219, Zfp229, Zfp235, Zfp236, Zfp24, Zfp248, Zfp251, Zfp26, Zfp260, Zfp263, Zfp266, Zfp267, Zfp268, Zfp27, Zfp275,
Zfp276, Zfp277, Zfp28, Zfp280b, Zfp280d, Zfp281, Zfp282, Zfp286, Zfp287, Zfp292, Zfp3, Zfp316, Zfp317, Zfp318, Zfp319, Zfp324, Zfp326, Zfp329, Zfp334, Zfp335, Zfp341, Zfp345, Zfp346, Zfp35, Zfp354a,
Zfp354b, Zfp354c, Zfp358, Zfp36, Zfp362, Zfp365, Zfp367, Zfp369, Zfp36l1, Zfp36l2, Zfp37, Zfp382, Zfp383, Zfp384, Zfp385b, Zfp385c, Zfp386, Zfp39, Zfp395, Zfp397, Zfp398, Zfp40, Zfp407, Zfp408, Zfp41,
Zfp410, Zfp414, Zfp420, Zfp423, Zfp426, Zfp428, Zfp429, Zfp438, Zfp442, Zfp444, Zfp445, Zfp446, Zfp449, Zfp451, Zfp454, Zfp456, Zfp457, Zfp458, Zfp459, Zfp46, Zfp462, Zfp467, Zfp473, Zfp507, Zfp511,
Zfp512, Zfp512b, Zfp513, Zfp516, Zfp518a, Zfp518b, Zfp521, Zfp523, Zfp524, Zfp526, Zfp532, Zfp534, Zfp536, Zfp541, Zfp553, Zfp558, Zfp560, Zfp566, Zfp568, Zfp57, Zfp574, Zfp575, Zfp579, Zfp580, Zfp592,
Zfp593, Zfp597, Zfp598, Zfp60, Zfp605, Zfp606, Zfp607b, Zfp608, Zfp609, Zfp612, Zfp617, Zfp619, Zfp62, Zfp622, Zfp623, Zfp628, Zfp629, Zfp638, Zfp639, Zfp64, Zfp644, Zfp646, Zfp652, Zfp653, Zfp655,
Zfp658, Zfp661, Zfp664, Zfp667, Zfp668, Zfp672, Zfp687, Zfp688, Zfp689, Zfp69, Zfp691, Zfp692, Zfp696, Zfp697, Zfp7, Zfp703, Zfp704, Zfp706, Zfp707, Zfp708, Zfp709, Zfp710, Zfp712, Zfp715, Zfp719,
Zfp729a, Zfp729b, Zfp738, Zfp74, Zfp740, Zfp746, Zfp747, Zfp747l1, Zfp748, Zfp758, Zfp759, Zfp760, Zfp764, Zfp764l1, Zfp768, Zfp770, Zfp771, Zfp772, Zfp784, Zfp786, Zfp787, Zfp788, Zfp791, Zfp800, Zfp804a,
Zfp809, Zfp810, Zfp811, Zfp819, Zfp82, Zfp820, Zfp821, Zfp825, Zfp830, Zfp839, Zfp84, Zfp846, Zfp850, Zfp865, Zfp866, Zfp87, Zfp871, Zfp874a, Zfp874b, Zfp882, Zfp9, Zfp90, Zfp91, Zfp93, Zfp933,
Zfp94, Zfp940, Zfp942, Zfp946, Zfp947, Zfp948, Zfp950, Zfp951, Zfp956, Zfp957, Zfp958, Zfp959, Zfp961, Zfp963, Zfp970, Zfp972, Zfp974, Zfp975, Zfp976, Zfp977, Zfp985, Zfp988, Zfp998, Zfpl1, Zfpm1,
Zfpm2, Zfr, Zfr2, Zfx, Zfyve1, Zfyve16, Zfyve19, Zfyve26, Zfyve27, Zfyve28, Zfyve9, Zgpat, Zgrf1, Zhx1, Zhx2, Zhx3, Zic3, Zic4, Zkscan1, Zkscan14, Zkscan16, Zkscan17, Zkscan2, Zkscan3, Zkscan4,
Zkscan5, Zkscan6, Zkscan8, Zmat1, Zmat2, Zmat3, Zmat5, Zmiz1, Zmiz2, Zmpste24, Zmym1, Zmym2, Zmym3, Zmym4, Zmym5, Zmym6, Zmynd10, Zmynd11, Zmynd12, Zmynd15, Zmynd8, Znfx1, Zng1, Znhit2, Znhit3,
Znhit6, Znrd2, Znrf1, Znrf2, Znrf3, Zp3, Zpr1, Zranb1, Zranb2, Zranb3, Zrsr2, Zrsr2-ps1, Zscan10, Zscan2, Zscan20, Zscan21, Zscan22, Zscan25, Zscan26, Zscan29, Zswim2, Zswim3, Zswim4, Zswim5, Zswim6,
Zswim7, Zswim8, Zswim9, Zup1, Zw10, Zwilch, Zwint, Zxdc, Zyx, Zzef1, Zzz3
